Organism: Homo sapiens
Source: DisGeNET, all sources
Class: Sign or Symptom

Score below 0.1, mostly text-mined (8):
SLC6A3 APOE DBN1 DRD3 MMP24 CIT LRRK2 MCIDAS

Disease: Prodromal Stage
UMLS: C3494361
